# 4-alpha-hydroxytetrahydrobiopterin dehydratase activity

Organism: Candida tropicalis MYA-3404
Source: Gene Ontology annotations
Aspect: molecular function
Evidence codes: IEA electronic annotation

Catalysis of the reaction: (6R)-6-(L-erythro-1,2-dihydroxypropyl)-5,6,7,8-tetrahydro-4a-hydroxypterin = (6R)-6-(L-erythro-1,2-dihydroxypropyl)-7,8-dihydro-6H-pterin + H2O.

Genes annotated directly (1):
- PHHB (4a-hydroxytetrahydrobiopterin dehydratase): enables, IEA

Identifier: GO:0008124
Synonyms: 4a-hydroxytetrahydrobiopterin dehydratase activity; pterin-4-alpha-carbinolamine dehydratase activity; pterin-4a-carbinolamine dehydratase activity
Parent terms: is a hydro-lyase activity
